Sickle cell-beta-thalassemia
Homo sapiens, DisGeNET, all sources

UMLS: C0221019
Class: Disease or Syndrome

Score below 0.1, mostly text-mined (7):
HBA1 HBA2 CRP G6PD HBB SFTPD GDF15
